# vesicle docking (GO:0048278)

Organism: Danio rerio
Source: FishEnrichr library GO Biological Process 2018
Set type: genes annotated to a Gene Ontology biological process

Genes (23):
nsfa, nsfb, si:ch211-208k15, stx10, stx11a, stx11b, stx12, stx12l, stx16, stx17, stx19, stx1a, stx1b, stx2a, stx2b, stx3a, stx4, stx5a, stx5al, stx6, stx7l, stx8, uso1
